# NANOGNB (NANOG neighbor homeobox)

Organism: Homo sapiens
Source: ChEA3 tissue library, endocrine glands
Content: genes co-expressed with the factor in samples of this tissue

Co-expressed genes (300):
RP11-597A11.3 AC018865.5 TUBB8P8 RP11-76E16.2 RP11-12A2.1 MED15P7 RP11-204C16.4 OR4A46P MED15P1 AC073869.2 RP1-172I22.1 ARRDC5 GS1-388B5.1 RP11-569G9.7 RP11-404G16.2 GAPDHP75 BPIFA1 RP11-210H10__A.1 RPL29P3 CTC-428G20.1 MTND2P21 CTD-2643K12.1 RPL23AP81 GOLGA8G ST13P13
AKR1B1P1 COX7A2P1 POTEJ COX6B1P4 AC083873.4 HMGN1P38 RP11-229P13.27 EIF4A2P4 PRDM6 NUTM2G RP11-863K10.4 AC004987.9 RP11-420K14.6 RP11-685B14.1 RPL34P18 CTD-2620I22.2 FATE1 PIERCE2 GOLGA2P9 BLACE PRAMEF19 NCOR1P1 GOLGA8S ST13P19 ACTG1P12
RP11-30B1.1 RP13-444K19.1 RP11-20O24.1 RPSAP14 RP11-439L8.2 RP1-274L7.4 EEF1B2P1 LSMEM2 RP11-114G11.3 SIRT3 CRADD EPS15P1 AIFM3 PRDX1P1 RP11-119H12.1 SH2D7 EVPLL C11orf65 RP3-423B22.5 RPSAP9 FTLP14 CCL15-CCL14 ACOT1 CHCHD2P5 TUBBP9
RP11-136I13.1 RP11-296A18.5 RPS7P14 MTND2P29 RP11-831H9.11 AC005176.2 AC009961.2 SAXO5 RGS13 PEX39 CTB-47B8.1 RP11-144C15.2 RAX2 EEF1A1P36 RP11-467L13.5 SLC33A2 RPS7P1 RP1-181J22.1 MRPS7 HSPA8P5 PLK5 RPL13AP5 OR11K1P C9orf152 RPS4XP7
FTLP1 NPM1P37 AL135787.1 RP11-447H19.3 TMEM140 LA16C-60G3.7 RP11-435F17.1 MUC4 IPPK BCRP2 AL161905.1 RP11-494K3.2 RPS4XP8 COX20P1 GALT RPL26P30 RPL7P19 SNX5P1 RPL7AP66 RPS4XP5 RPL21P32 EEF1B2P6 RPL26P19 KLRC4-KLRK1 OSGIN1
OLFML1 RPS2P7 RP11-330L19.1 HMGB1P4 TOR2A XXBAC-BPG246D15.9 RP11-371E8.4 CTNND2 POU6F2 RP11-266L9.6 RP11-79P5.10 RPS2P32 HOXA6 ATF4P4 MAD1L1 SPATA24 RITA1 RPL5P1 EEF1A1P15 RP11-728K20.1 RP11-16F15.2 PTMAP4 SCGB3A2 CIB2 RPUSD3
GABRA1 RP11-235E17.2 NNAT RNF126 MTATP8P2 METTL17 FYRD1 GOLGA8F BRI3BPP1 RP4-778K6.1 PIGU CRYL1 TXNDC17 OSCP1 RPL23AP48 CTA-963H5.5 ST13P5 ABITRAM ENDOG PARP16 C3orf86P RBKS GTF3C5 C17orf67 RP11-507E23.1
CDADC1 YWHAZP2 PSMG3 ZFAND2A UXT RP11-474G23.1 IFRD2 BRINP2 SV2B RPL13AP6 RPS2P28 STN1 TIMM8BP2 RPL13AP2 STX16-NPEPL1 NACAD SUPT3H UBE2SP2 ENAM ACYP2 CTB-52I2.4 MSRB2 ITGAE NUTM2D NLRP8
RP11-146N23.1 MOG RP11-162P23.2 MAP6 CD300LG DHPS TTC23L PIH1D1 C10orf143 RP11-122G18.7 TIMM13 FTLP6 DNAJB5 PANK4 SNTG1 MEA1 MGME1 RP11-253E3.1 FTLP2 CTD-3138B18.4 CDC26 SWSAP1 MMAB RAMACL ZNF226
SPATA33 ATP13A5 SLC25A1 PRELID1P1 MS4A4E ISY1 FRG1CP SHISA4 TOP3B RP11-624L12.1 TARBP2 SCGB2B2 FSTL4 RP11-480I12.9 SLC35H1 DENND10 RPL37P6 CD320 KCTD14 OR7E94P FZR1 HIGD2A EXOSC4 MPHOSPH6 PCDHB9
RP4-614O4.11 IFT27 MAP1LC3A LINC02898 ABC7-42391500H16.4 P2RY11 RP13-130D24.1 ARHGAP26 ZSWIM1 MPV17 MRPL34 RPL21P122 CDR2L RPL7P2 TPI1P2 GAPDHP44 HMOX2 ACOT8 AMER1 ASGR1 MIEF1 FLYWCH1 ANTKMT GOLGA6L4 RTL8B
BTF3L4P2 XXYAC-YRM2136_A.2 POTEH ZBTB47 TMEM60 RP11-597G23.1 CYB5D2 DDC RP11-112J1.1 CTB-159G17.3 RNF7P1 AKR7A2 RPL7AP4 RPS3AP26 METTL5 GNB1L ZNF836 LTK WDR20 BCKDHA POTEE PHACTR4 MAG TMEM175 WSB2
